Relations of Homo sapiens DNAJB5 in curated interaction databases, through Pathway Commons

DNAJB5 interacts with ACVR1C (BioGRID) [PMID 33961781]; AGTPBP1 (BioGRID) [PMID 33957083]; AIP (BioGRID) [PMID 33957083]; ANK2 (IntAct/BioGRID) [PMID 23414517]; APOBEC3D (IntAct/BioGRID) [PMID 28514442, 33961781]; ARHGEF10 (IntAct/BioGRID) [PMID 26186194, 28514442, 33961781]; ASB4 (IntAct/BioGRID) [PMID 24337577, 26186194, 28514442, 33961781]; ASPM (BioGRID) [PMID 33957083]; BAG2 (BioGRID) [PMID 33957083]; BAG4 (IntAct/BioGRID) [PMID 28514442]; BAG5 (BioGRID) [PMID 33957083]; BCKDHB (BioGRID) [PMID 33957083]; C3orf38 (BioGRID) [PMID 33961781]; CACNA1A (IntAct/BioGRID) [PMID 21078624]; CACYBP (BioGRID) [PMID 33957083]; CCSER2 (BioGRID) [PMID 33957083]; CDC37 (BioGRID) [PMID 33957083]; CDK5RAP2 (BioGRID) [PMID 33957083]; CEP131 (BioGRID) [PMID 33957083]; CFAP184 (BioGRID) [PMID 33961781]; CFTR (IntAct) [PMID 26618866]; CHCHD3 (BioGRID) [PMID 33957083]; CHORDC1 (BioGRID) [PMID 33957083]; CLTA (BioGRID) [PMID 33957083]; DLG5 (BioGRID) [PMID 33957083].
DNAJB5 interacts with DNAJB1 (IntAct/BioGRID) [PMID 28514442, 33957083, 33961781, 35271311]; DNAJB12 (BioGRID) [PMID 33957083]; DNAJB4 (IntAct/BioGRID) [PMID 26186194, 28514442, 33957083, 33961781, 35271311]; DNAJC3 (BioGRID) [PMID 33957083]; DNAJC7 (BioGRID) [PMID 33957083]; DUSP16 (BioGRID) [PMID 33961781]; EDRF1 (BioGRID) [PMID 33957083]; EMD (BioGRID) [PMID 33957083]; ENTR1 (BioGRID) [PMID 33957083]; FBXO10 (BioGRID) [PMID 33961781]; FBXW11 (IntAct/BioGRID) [PMID 28514442, 33961781]; FKBP5 (BioGRID) [PMID 33957083]; FKBP8 (BioGRID) [PMID 33957083]; GAPDHS (BioGRID) [PMID 33961781]; GRPEL1 (BioGRID) [PMID 33957083]; GUSBP5 (BioGRID) [PMID 33961781]; HDAC4 (BioGRID) [PMID 18555775]; HERC2 (IntAct/BioGRID) [PMID 26186194, 28514442]; HERC2P9 (BioGRID) [PMID 33961781]; HSPA1A (BioGRID) [PMID 21231916, 33957083]; HSPA1B (BioGRID) [PMID 21231916, 33957083]; HSPA1L (BioGRID) [PMID 33957083]; HSPA2 (BioGRID) [PMID 33957083]; HSPA4 (BioGRID) [PMID 26344197, 35271311]; HSPA6 (BioGRID) [PMID 21231916].
DNAJB5 interacts with HSPA7 (BioGRID) [PMID 21231916, 33957083]; HSPA8 (BioGRID) [PMID 33957083]; HSPH1 (BioGRID) [PMID 33957083, 35271311]; HYOU1 (BioGRID) [PMID 26344197]; ING3 (IntAct/BioGRID) [PMID 26496610]; INSR (BIND) [PMID 14690593]; ISG15 (BioGRID) [PMID 34599178]; ITPR3 (BioGRID) [PMID 33957083]; KCNC4 (IntAct/BioGRID) [PMID 28514442, 33961781]; KCNE3 (BioGRID) [PMID 33961781]; KCNJ5-AS1 (BioGRID) [PMID 33961781]; KHDC1 (BioGRID) [PMID 33961781]; KIAA0753 (BioGRID) [PMID 33957083]; KIR2DL4 (BioGRID) [PMID 33961781]; KLHL10 (IntAct/BioGRID) [PMID 28514442, 33961781]; L3MBTL2 (BioGRID) [PMID 33957083]; LLCFC1 (BioGRID) [PMID 33961781]; MANSC1 (IntAct/BioGRID) [PMID 28514442, 33961781]; MAPRE1 (BioGRID) [PMID 33957083]; MCMBP (BioGRID) [PMID 33957083]; MLF2 (BioGRID) [PMID 33957083]; MRFAP1 (IntAct/BioGRID) [PMID 23414517]; MTPN (BioGRID) [PMID 33957083]; MYBPC1 (IntAct/BioGRID) [PMID 23414517]; NCDN (BioGRID) [PMID 33957083].
DNAJB5 interacts with NIN (BioGRID) [PMID 33957083]; NLRP8 (BioGRID) [PMID 33961781]; NOCT (IntAct/BioGRID) [PMID 23414517]; NPAS1 (IntAct/BioGRID) [PMID 28514442, 33961781]; NRSN1 (BioGRID) [PMID 33961781]; OBSCN (IntAct/BioGRID) [PMID 23414517]; P2RX6 (IntAct/BioGRID) [PMID 26186194, 28514442, 33961781]; P4HA2 (IntAct/BioGRID) [PMID 28514442]; PAEP (IntAct/BioGRID) [PMID 26496610]; PIK3R1 (BioGRID) [PMID 33957083]; PLD1 (BioGRID) [PMID 33961781]; PLD2 (BioGRID) [PMID 33961781]; PLD3 (BioGRID) [PMID 33957083]; PSMA7 (BioGRID) [PMID 33957083]; QKI (BioGRID) [PMID 33961781]; RBPJL (BioGRID) [PMID 33961781]; RCN2 (BioGRID) [PMID 33957083]; RPS25 (BioGRID) [PMID 33957083]; SIRT1 (BioGRID) [PMID 33957083]; SKP2 (BioGRID) [PMID 15456869]; SLC16A11 (IntAct) [PMID 28666119]; SMAD2 (IntAct/BioGRID) [PMID 23414517]; SMAD3 (IntAct/BioGRID) [PMID 23414517]; STIP1 (BioGRID) [PMID 33239621, 33957083]; STUB1 (BioGRID) [PMID 33957083].
DNAJB5 interacts with SUGT1 (BioGRID) [PMID 33957083]; TAF1 (IntAct/BioGRID) [PMID 23414517]; TBC1D22A (IntAct/BioGRID) [PMID 26186194, 28514442, 33961781]; TBPL2 (BioGRID) [PMID 18555775]; TECPR2 (IntAct/BioGRID) [PMID 28514442]; TFDP3 (IntAct/BioGRID) [PMID 26186194, 28514442, 33961781]; TKTL1 (IntAct/BioGRID) [PMID 28514442, 33961781]; TLCD5 (BioGRID) [PMID 33961781]; TPTE2 (IntAct/BioGRID) [PMID 28514442, 33961781]; TRIM16L (IntAct/BioGRID) [PMID 28514442, 33961781]; TTN (IntAct/BioGRID) [PMID 23414517]; UMODL1 (BioGRID) [PMID 33961781]; VPS18 (IntAct/BioGRID) [PMID 26496610]; WDR6 (BioGRID) [PMID 33957083]; WDR72 (BioGRID) [PMID 33961781]; ZNF644 (BioGRID) [PMID 33957083]; ZNF658 (BioGRID) [PMID 33961781].